Spleen_CT2_Splenic Littoral Cell
Homo sapiens, Harmonizome dataset HuBMAP ASCT+B Annotations

Link: http://purl.obolibrary.org/obo/CL_0002543
Set type: cell type
Association: gene-cell type associations from curated genetic association studies
Measurement: association by various assays and literature curation

Genes (8):
- CD14 (CD14 molecule)
- CR2 (complement C3d receptor 2)
- PTPRC (protein tyrosine phosphatase receptor type C)
- MRC1 (mannose receptor C-type 1)
- CD34 (CD34 molecule)
- ACKR1 (atypical chemokine receptor 1 (Duffy blood group))
- PECAM1 (platelet and endothelial cell adhesion molecule 1)
- FHOD1 (formin homology 2 domain containing 1)
